Pathway: AICA-Ribosiduria
Species: Mus musculus
Database: PathWhiz, Enrichment Map gene sets
Identifier: PW000082
Note: members projected from human orthologs

Genes (37):
Pde4d, Adcy2, Ada, Nudt2, Entpd5, Entpd8, Dguok, Ampd1, Atad1, Adss2, Itpa, Gucy1b1, Guk1, Hprt1, Txn1, Gucy1a2, Paics, Pde10a, Impdh1, Gmps, Rrm1, Pfas, Gda, Nudt5, Aprt,
Pnp, Gmpr, Ak1, Ppat, Adsl, Xdh, Rrm2, Nme6, Atic, Prps1l1, Nt5c2, Gart
